Organism: Homo sapiens
Source: MSigDB 2026.2.Hs, BioCarta pathways

Members (12):
CBL, CSF1R, EGF, EGFR, GRB2, MET, PDGFRA, PRKCA, PRKCB, SH3GLB1, SH3GLB2, SH3KBP1

Gene set: BIOCARTA_CBL_PATHWAY
CBL mediated ligand-induced downregulation of EGF receptors. As with many cell-surface receptors, activation of the EGF receptor can result in receptor internalization through receptor-mediated endocytosis, desensitizing further receptor signaling. This process requires clathrin and occurs in clathrin-coated pits, which pinch off from the plasma membrane to form vesicles that move to the early endosome. From the early endosome, receptors can either be recycled back to the cell surface, or they can move through the late endosome to the lysosome for proteolytic degradation. The sorting of receptors in the early endosome for degradation requires the tyrosine kinase activity of activated growth factor receptor, and involves ubiquitination of the receptor. Targeting of receptors for degradation requires members of the Cbl gene family. Cbl proteins bind to tyrosine phosphorylated EGF receptor, and are E3 ubiquitination ligases that label receptor for degradation. Cbl also recruits Cin85 to the receptor complex, and blocking Cin85 interaction blocks receptor internalization and degradation. Endophilins are also a member of this receptor-bound protein complex. In its role as a ubiquitin ligase and docking protein, Cbl desensitizes EGF signaling and also opposes cellular proliferation induced by EGF. EGF activation also appears to activate the tyrosine kinase Src, which phosphorylates Cbl, and helps to activate the ubiquitination and degradation of EGF receptor. PKC activation and threonine phosphorylation of the EGF receptor can induce heterologous receptor internalization, but opposes Cbl-mediated receptor degradation. PKC phosphorylated receptors are sorted for recycling to the cell surface, and directed away from the late endosome and proteosome. Other growth factor receptors are regulated in a similar manner, including the PDGF receptor, HGF receptor and the CSF-1 receptor, indicating that this is a fairly general regulatory mechanism. The importance of Cbl in the down-regulation of growth factor signaling means that it will have an important role in cellular transformation and the development and treatment of cancer.
